Factor: HNRNPLL (heterogeneous nuclear ribonucleoprotein L like) (part 1 of 7)
Species: Homo sapiens
Database: GTRD 20.06
Method: at least one ChIP-seq meta-cluster of the factor in the promoter, -1000 to +100 bp from the transcription start site

Bound genes (18786):
AC104984.2, ARHGAP11A, DAGLB, CH25H, COX8C, HDAC5, TESC, GALNT4, RPS4XP16, IL6ST-DT, AL513320.1, AC005229.4, SACM1L, ENSG00000259475, ATP5MF, FBN1, PEX16, ARID5B, RNVU1-15, FOSL2, BCAR3, AC010735.2, AC005625.1, AC067930.3, PTBP1,
C3, NAA60, SLC9B2, ENSG00000275294, PIN4, BSCL2, LMO2, UBE2E3, DNAL1, AC017116.1, ENSG00000257179, KCNC4, ZNF557, DNAAF1, IL27RA, MTIF3, ENSG00000224916, LCN2, ENSG00000224629, IL7, SUMO1, ILRUN-AS1, AL512598.1, CMIP, H2AC13,
SLC25A51, SLC35D4, REL-DT, ENSG00000233850, PM20D1, TBC1D5, GHITM, RABL3, ENSG00000250692, RANGRF, TRAF5, ENSG00000258527, PCGF3-AS1, SERPINE2, MTM1, GAD2, VEZF1, GOLGA7, LOC647132, DDX54, CNIH2, NEUROD4, ZFP2, SEMA3B, ESCO2,
KIAA1191P1, SNX7, PAM, ENSG00000258445, SPATA2L, SH3GLB2, DORIP1, C6orf47, GPR156, ENSG00000215418, PDPK1, IDS, ENSG00000269037, TMEM67, CYB5A, SASH1, WDFY1, AC064836.3, MAST1, LDLR, RHOT2, ENSG00000249996, CAMK2N1, TSPAN7, DNAAF4-CCPG1,
BIRC6, ISCU, FAM151B-DT, ARID4B, EPO, PGC, ENSG00000227080, ENSG00000230535, PRMT9, PTCD2, DNAJC6, TOR3A, ZNF263, HNRNPA3, ENSG00000259755, MIAT, RN7SL364P, ENSG00000236208, IRAK2, TAF12, DGCR2, CCDC169-SOHLH2, MIR2113HG, AZI2, RPL39,
HOXD11, COX15, PLPP1, LOC124903931, ADAMTS6, DUS3L, MYO9A, FAM120AOS, STK32A, MTCL2, DOLPP1, ENSG00000176933, VIRMA-DT, ENSG00000196605, NCAM1, GSTO2, ERRFI1, RFX2, ENSG00000214265, STPG4, JAG2, RNF214, PRSS56, NAP1L1, AC027277.2,
LRRC32, HNRNPR, EMC2, NELFA, ST3GAL1, PHF14, SCARA3, DACT3-AS1, ZNF709, DUOXA1, LLGL2, SEC14L1, TRIM24, CCDC81, GMDS-DT, CENPC, ATP6V1G2-DDX39B, CAPN2, TRIM67-AS1, ENSG00000260000, HINT3, ADAMTS15, WASH2P, ENSG00000277269, AC087289.2,
AK1, FIZ1, STK38L, IQGAP1, FNBP1, DPM1, SNRPD1, RIIAD1, DYNLT2, FUZ, PDS5A, RPN1, EIF3D, MIR4505, ZNF337, ENSG00000268267, ENSG00000253669, STRN, NPLOC4, TDRD10, SLC25A21, ABCA5, CCN3, RBM38, DHX58,
TMA16, SNORD59A, LCMT2, ENSG00000249679, PAK2, ENSG00000260735, MTF1, PNCK, SLC43A1, ENSG00000233902, RN7SL688P, ENSG00000280229, CD160, DLG3, ENSG00000250853, CASC2, PQBP1, METAP1, GABBR1, LINC01829, ABCC10, SPINDOC, NLRX1, COX14, AC090952.2,
ALPK1, MT1G, BLTP3A, TRAFD1, SSNA1, ABCD4, ZMYM5, ENSG00000254762, HAPLN1, TLCD5, TDRKH-AS1, PROC, LOC101927993, NEK6, SHISA4, ALDH1L1, GPR199P, CFAP45, SYNGR4, CIAPIN1, LINC01271, CETN1, IFIT5, ZNF502, GTF2H3,
DHCR7-DT, GALNT6, EEF1A1P23, CPEB1, KMT2D, CD109-AS1, LMAN2, ADM, KIF3A, UST, PRR16, CROCC2, ENSG00000256720, THYN1, UBE2F, ZNF675, NPY1R, ENSG00000226445, HEG1, AL732437.1, GRAMD2A, SLFNL1, ERCC6, ARHGAP29, ENSG00000225138,
WDFY3, CHD3, USP48, ZNF91, GINS3, ENSG00000255050, ITGB1, FAM110B, SPDYC, STOML1, PALS2, MMP15, AL663074.1, F3, FSCN1, MTTP, ENSG00000255835, ERICH1, ARL16, SEPTIN9, ENSG00000270666, DYNLT1, AC005972.1, NARS1, FLI1,
TMEM134, ENSG00000239569, SDF2L1, IRAG1-AS1, SLC1A5, TLE1, TATDN3, RASGRF1, ST3GAL4, CGRRF1, AL589843.1, SARS1, NFATC4, ENSG00000229862, PRKY, MAP2K6, MAP3K12, ZNF594-DT, AC069185.1, ENSG00000232098, ENSG00000226659, MORC3, SNORA78, CAMKV, SBF2-AS1,
C1orf167, EXOC1, NRXN3-AS2, ENSG00000215909, PRPF18, ENSG00000224334, ATF5, ANKRD20A5P, PGGT1B, EOLA2, PRDX4, FARP1, RAE1, DNAAF5, SH3RF1, SLC39A3, WSB1, KPNA4, SUCLG2, BAIAP2, RNU11, CDR2-DT, THUMPD3-AS1, CPAMD8, MIR1302-3,
ZNF425, NPHP4, ZNF687-AS1, HAPLN4, MIR301B, ENSG00000233225, TREML2, SOD1, HAMP, SNHG1, CIMIP2C, H2AC11, AC106706.1, ENSG00000187172, CCDC15, AGFG2, CPA1, VPS26B, PLEKHG4B, FABP5P5, SDHAP1, SNUPN, ZNF781, NFRKB, COL1A2,
ENSG00000176882, METTL13, ENSG00000228265, FAM222A-AS1, LHFPL6, PPP1R18, KDM2B, GMCL1, ENSG00000271949, NPPC, IDH1-AS1, MCIDAS, EXOSC9, TMC5-AS1, ENSG00000265028, SLC7A6, RASSF1-AS1, DENR, ITGA6, RFC1, RHOC, IGFBP6, ZNF775-AS1, COMT, TRNP1,
CCDC28B, TAF10, NEBL, IVNS1ABP, ATP6V0A1, HTR7P1, ENSG00000280266, ARHGAP11B-DT, BPTF, RIPK4, PPP1R7, PHF3, UBXN8, CSDE1, LRRIQ3, RPP25L, ZNF516-DT, CCNT2, LINC02542, CXCL16, ENSG00000273345, MIR4281, ARHGAP17, NDUFB3, FAM162A,
SNX15, AC092117.1, TOP3A, MIR5188, ACADS, TYK2, SEMA3F, EIPR1, H2BC6, FAM230J, ENSG00000261439, ENSG00000231920, RASAL1, PKP3, CHEK1, ENSG00000245958, CLTB, ADAM5, MICB, NTF4, ENSG00000252139, NACC1, AFG2A, ENSG00000266950, ARX,
PLEKHO2, INO80C, GZMM, IFT122, ATIC, FBXO3, PPP1R26, TMEM160, AKAIN1, GREB1L, ENSG00000196295, ENSG00000272969, LINC00301, TSR2, PNPLA7, RPL22L1, ZNG1E, CDC34, LOC100130357, MIX23, MAP1A, SNX5, ENSG00000270069, GPR160, PRPF6,
TUT1, SPMAP2L, TMEM42, CHCHD4, NUDT5, TCTN3, TICAM1, HCG18, TIMP2, NIT1, SHISA7, C3AR1, ENSG00000205361, EDEM2, EIF4A3, HSPA5-DT, NR2C2AP, ZNF595, DDX11-AS1, SNORD13, SETD2, MRPS15, MAGOH-DT, ENSG00000215158, TBC1D10B,
SYT9, H1-8, ENSG00000244560, GEN1, C6orf58, PDXDC1, ENSG00000273734, SGTA, HRGP1, VAMP8, NUBP1, TPST2, ADAMTS16-DT, CFAP184, ENSG00000182057, ELK3, UBE2L6, LEPROTL1, CORO1B, DNER, NLRC4, DHX37, ENSG00000283023, ENSG00000256377, HINFP,
LINC01551, MRPL38, ALDH6A1, MIR762HG, STK31, DICER1, CKLF, PJA1, TTK, ENSG00000248795, MRPS31, LPP-AS2, LINC02872, AC100778.3, DCTN1, CCNG2, RHOT1, PRAP1, WDR70, NCDN, FBXL22, LOC124906339, SIRAL2, CARHSP1, PSMD5,
ENSG00000283515, RIMS4, LIN7C, LOC110467523, ENSG00000243766, ENSG00000279073, PAF1, SCG2, LRRN1, AC027243.1, C9orf152, TSTD1, LGMN, BOLA3-DT, ENSG00000271938, ZNF426-DT, ENSG00000249141, ENSG00000267168, ZNF408, TBC1D31, CYP17A1, AP002770.1, AJM1, MXRA8, ARHGEF26-AS1,
UBAC2, ENSG00000259346, ENSG00000273331, ENSG00000260443, FRMD4B, MIEF1, DDAH1, HIPK1, RNF138, PTPRN2, LINC02614, RAB2A, AL450992.1, WDR48, SEPHS1P6, TTC34, ENSG00000254140, NIPAL1, PLD5, ARHGEF2, ACAD11, ENSG00000258253, ENSG00000279672, ITGA3, ZBTB45,
AC010163.2, ACYP2, LRP8, ATP5F1C, ZNF182, ZFHX3, NAV1, LOC105369147, ENSG00000260803, EPB41L4B, AC091564.6, LOC124901051, AC007878.1, ENSG00000283201, KRT26, PFDN1, TMEM70, LOC105371083, PUS1, MRPL40, DHX8, ZDHHC13, SCDAL, HARS2, GPBP1,
UNC93A, CENATAC, CCR6, ACTN2, ENSG00000268870, WDR59, TSC22D1-AS1, DNAJC11, RPS27, SCO2, ADI1, FREM2, SNHG19, DUOX2, HIVEP2, CHRNA7, ZNF79, DNLZ, CACTIN, ENSG00000227589, MYO3B-AS1, PPP1R13B, OTOS, CYB5R5, ENSG00000274647,
CALHM2, NDUFB1, RPL7P10, ZDHHC2, COPS8-DT, KIF6, C5orf22, SLC27A5, ENSG00000280240, CRACR2B, MYCL, IGF2BP3, TCAP, CLPTM1L, PTPRG-AS1, PDCD10, ABCB8, LOC101927413, LINC02068, LYPLAL1, SLC44A3-AS1, ZNF81, TCHP, NCKAP1, ATP5MC2,
ENSG00000238065, MIR5708, SHLD3, ANKRD17, RGS20, BCL9, DNAJB1, PIWIL2, ENSG00000260057, SAXO1, ACACA, MRTO4, PRKCSH, RN7SKP18, KLHL21, CAPN15, ENSG00000254635, KCNS3, MIR638, RFX6, ARRB2, RGL3, ITGB5, CCDC27, RASGRP4,
Z95114.4, FZD4-DT, H2AC1, CCDC184, SIPA1L3, ANKRD42-DT, INPP5B, AGA, ACTG1P25, NAPRT, SP7, ENSG00000264772, ENSG00000219682, CTSA, LOC105379109, ENSG00000245552, ENSG00000202360, SWT1, SPACA9, ENSG00000270812, RGS16, MRC2, MAP1LC3B2, PGM2L1, TBXA2R,
ZMYND12, SPATA7, EMC9, INO80, SART1, UHRF1, STAG1-DT, ZC3H7A, TRIM9, FN3KRP, DLG1-AS1, ENSG00000258539, ZNF778, PHF5A, ATG14, ENSG00000279840, MED15P3, ENSG00000260411, SOSTDC1, ENSG00000256982, GPR35, TAP2, PCBP2, FSIP1, CNR1,
CPLX1, TPM3P9, EDC3, ENSG00000262772, MIR3199-2, PDE7A, GLRX2, ENSG00000266913, ZNF407, LOC105375614, IBA57, TPMT, ENSG00000254105, SELENOP, SHROOM2, SMUG1, ENSG00000251461, RCAN3, AC068205.2, MAPDA, FLOT2, GRB10, MIMS1, SEMA4F, LINC02321,
TEKT3, ZNF264, TUBGCP3, GDAP2, EPHX3, BET1, PARP2, KIF4A, SPX, ELN, ADAT2, MSL3P1, IFT56, ENSG00000250592, PCDH10, ANKRD39, PPP1R14C, SNHG32, AC093627.3, SYNE3-AS1, TEX9, FAM43A, ENSG00000158747, AL662844.4, AARS1,
CACNA2D4, SLC39A14, CHMP1B, ENSG00000236816, YTHDF2, ENSG00000234556, TOLLIP, FOXD3-AS1, YWHAE, ACTBP14, RNF223, ENSG00000266844, ENSG00000169084, NDFIP2-AS1, ENSG00000260774, SAT2, DHFR2, APOL4, GASK1B-AS1, BAX, OAZ2, ZNF793-AS1, AC026202.2, IGLVIV-65, UBE2G2,
ENSG00000267725, PANK4, PRR15, ENSG00000260526, PPP1R14B-AS1, INAFM2, ENSG00000267395, STRADB, ARHGAP21, C1QTNF5, MIR616, ADGRL1, SLC5A9, SPTLC1, NOP16, MYO19, ENO1, BAG3, TMEM59L, LINC00664, GRK3, STX1A, JMJD8, TSLIG3C, STK33,
AP2A2, LOC105377329, HECTD3, MRPL12, SNRNP35, SHKBP1, ENSG00000273142, RN7SL329P, MIR4500HG, RBKS, NMT1, XPC, MOCS2-DT, UBAP1, QSER1, FBXO36, PCK2, RPL7A, MPI, TNFSF10, ENSG00000251445, PMS2P4, EML4, SELENOF, TAF6,
MIR4311, KRAS, HUS1B, ENSG00000274915, PAXBP1-AS1, RFWD3, ENSG00000261732, ENSG00000263963, ENSG00000262302, AL359710.1, CA3, ZNF691-DT, ENSG00000236527, MIR9-1, DEDD2, DMKN, FOXQ1, NF2, IGLV1-40, PARP11-AS1, AC084871.1, ENSG00000257830, DSC2, LRP4-AS1, FRG1BP,
SMIM14, HAUS4, GAA, TBL1Y, ENSG00000253760, MIR4531, FKBP1B, WDR87BP, SIRT5, PARN, ENSG00000258790, C20orf96, AL157813.1, CXorf58, FGF11, CAPRIN2, FBXO45, TMEM191A, GGN, GYPC, RRAGA, LINC00954, HAPSTR1, ENSG00000237786, RGS19,
KBTBD8, TNFRSF21, KPNB1-DT, PIP5K1C, CTNND1, DGKK, FBL, BTK, CAPN10-DT, ENSG00000256591, HSPA1L, ERFE, TMEM255B, ENSG00000217801, MBOAT1, RNVU1-2, ZBTB11-AS1, ALG6, PPP3R1, MEX3A, AL162412.1, LOC283683, MMP9, PARAIL, RUNDC1,
TSNAX-DT, COTL1, ENSG00000261884, SNORA68, ZMYM4, RLIG1, HLA-F, MIR4632, PLOD2, ENSG00000223797, ITIH4, OPHN1, CABIN1, ANAPC16, AL137060.3, LAIR1, SLC60A2-DT, STOML2, SNORD2, LSM1, ENSG00000271616, REXO4, TPM2, BPHL, FUNDC1,
PIEZO2, NUCKS1, CEP78, ENSG00000273297, ADAMTS10, SLC2A9, SH3BGRL3, MIR145, AC142472.1, NKAIN4, NDUFB9, RNPEP, NPAP1P4, C1orf210, CDC42BPA, PPP3CA-DT, ENSG00000250247, CMAHP, SIX4, ENSG00000178836, CEP41, ECM1, AC127496.2, AL096828.3, VPS45,
GRIP2, WDR87, RMDN1, TRIM6, LSM4, GFAP, DHH-AS1, DLD, HSPA4L, RPL34, MYL6, CDC42EP4, TARDBP, MAPRE2, JKAMP, MYL6B-AS1, ENSG00000254949, ENSG00000225264, DNAJC21, CAPNS1, DDX55, MNMIP1, SZT2, HOXB-AS3, ENSG00000235166,
PRMT5, UBE2T, PCDHGC3, ATP8B5P, HELZ, AC127002.2, LAMA3, FSD1L, TBC1D1, ERGIC3, HEBP1, NOD2, PKNOX2-AS1, SPEG, FBXL6, MROH5, GCK, CEP104, NAA11, ELOC, CDHR5, MAPK10, ZUP1, AC005759.1, IQCN,
NDRG4, LINGO1, STAT5B, SHMT2, HOXD1, DDX39B-AS1, USP7, ZSCAN23, ENSG00000226074, DCBLD2, BMI1, TNRC18, BRPF1, EIF5, SLC35A1, RPH3A, ENSG00000241661, LOC105374971, NUDT16-DT, ENSG00000213201, LGALS3, PLEKHA8, HLA-A, CADM1, GLI4,
RPL27, AL158151.3, MTND6P4, LINC00668, PRDM8, LOC124907878, MARF1, ENSG00000230955, CTTNBP2, AC134772.1, PRUNE2, MRPS24, DENND10, MON1A, MIR449C, VESTAR, MTDHP1, AC060234.1, AC010997.2, AC061961.1, AC025287.2, EPOR, LMTK2, MROCKI, STX3,
FAM222A, CLDN9, FLOT1, LNP1, ZNF267, LIFR, ENSG00000231170, DOK4, LINC02481, LINC02458, ENSG00000275437, DNALI1, ZNF830, AC006449.2, TFAP2C, ZDHHC4, XPOT, ENSG00000273025, AC022098.2, SPNS1, MIR4292, NCBP2, SEC61A2, TMEM132A, ENSG00000204055,
JMJD7-PLA2G4B, THAP2, TSNAX, UBASH3A, ENSG00000225638, ENSG00000259098, IGF2, RNU1-1, RNU6ATAC32P, MIR6744, GTF2A1-AS1, AC015923.1, BMP2K-DT, ARF5, FAM131A, KRT18P55, RC3H1, SLC39A10, PIK3IP1, ENSG00000283151, NT5DC1, PRKN, ALOX15B, ARHGAP5, EXOSC8,
GEMIN8, VTN, CFAP65, CPT1A, ENSG00000176222, HIF1A-AS3, NDST2, CERT1, TMEM121, GPR107, RNY1, FNTA, ZNHIT3, RAB11B, P4HA3, HIGD1B, TMEM126A, SREBF1, SMIM14-DT, ADAM23, TXLNG, H2AC9P, SMC3, DYRK4, ITPA,
DARS2, RNA5SP21, NDN, RBM15B, BANP, ARRDC2, VMA12, ABCD3, FAM193B, PARP1, VASH2, SP100, ENSG00000246250, GDF5, ZNF397, AC040977.1, SNHG33, PANK1, AC013394.1, SCARNA17, SNIP1, TXN2, ENSG00000268790, KEAP1, ZAR1L,
C12orf76, ANKRD26, AC005225.2, MAP2K4, AP005901.2, LOC102724159, COL4A6, ENSG00000236773, PPP2R5C, DSP-AS1, ATAD3C, AC116036.2, GPR137C, KCTD6, MINPP1, ENPP1, TNFRSF10A-DT, COQ10B, PPY, DACH2, AC022706.1, FGF12, PINK1, ARMC6, FBXO42,
PCSK4, EPHB6, SKIDA1, OTUD6B, HOXD4, TGFB3, ST3GAL2, IFTAP, CHID1, CCDC28A-AS1, HIPK1-AS1, APP-DT, FBXO2, ENSG00000259162, AC003070.1, CYP2W1, UGGT2, ZNF691, UBL4A, EFCAB11, LOC105373496, PSAT1, SH3RF2, TMEM18-DT, KAT2A,
ENSG00000228350, NAPB, LMBRD1, HYPK, ENSG00000235042, NOL4L, OLFM3, EEFSEC, AGO1, NDUFAF7, MYC, AOC4P, MED24, ZNF574, SMARCAL1, STK24, ENSG00000272657, ENSG00000224093, SKIC2, ESRP1, LOC124900375, RNGTT, ABLIM1, TRUB1, ARPP19,
KIF14, ENSG00000234678, ENSG00000225506, SIX5, CEBPA, C1GALT1, LINC00273, MIR4479, COA5, MMGT1, DMAP1, AC024651.2, IGFL4, SV2C, PKLR, SLC2A14, THAP12P3, NSD2, RNF220, AL357673.2, KRTCAP2, TNFRSF1B, LINC03014, ZNF674-AS1, OSBPL3,
PSEN1, ENSG00000226853, DMRT1, ZDHHC5, PTS, IGDCC4, FANCD2, RNA5SP442, RSPH1-DT, GTF2F2, SNTG2, INF2, MIR3074, LARGE1-AS1, CDC25B, H3P17, HBZ, PRKD1, PLXDC1, ENSG00000231703, BRD8, LINC02281, ENSG00000230555, NBPF25P, ZNF561-AS1,
ARHGAP24, MAP3K11, TMEM231, COX7C, CORO6, ZNF747, RNU6-1205P, BCORL1, C1orf216, B3GALT1-AS1, NCAPD2, ZNF565, SUPT4H1, KIF1B, AL135960.1, LINC01671, DAW1, NIFKP2, PABPC1L, HMGB1, ENSG00000182621, PDE4D-AS1, LINC03143, SLC25A32, C11orf91,
RAVER2, AC245014.3, RPS20P17, PLA2G3, PAGE5, NRP1, HEATR6, OST4, RNA5SP96, CCDC24, LOC105369908, NFKBID, AC023825.2, Z93241.1, ENSG00000248895, PEX14, ZNF358, LZIC, AC138393.3, GFPT1, SPIRE2, COQ7, GRM2, CLUHP3, NFIX,
P2RX6, CNN1, PIP5K1A, ENSG00000233529, AC138466.1, NCKIPSD, LRRK2, PSMC4, AC074099.1, RFC3, U95743.1, ALDOC, APBB3, HMOX2, ADAMTS19, LARS1, AL627171.1, ZNF736, CYP27A1, LRIG1, ENSG00000229511, ENSG00000250762, ZNF749, SLC27A6, AK3,
INSIG2, ZNF501, AC022154.1, ENSG00000279695, PYGO2, MYO15B, ENSG00000277611, H4C12, AC096577.1, GANAB, VWA5B2, ERMARD, SIRT1, IST1, MXD1, PKP4-AS1, PLEKHA3, AL391069.3, ENSG00000272663, DLX6, FRMD5, ZNF596, CZIB, BEST2, AC068675.1,
ENSG00000228043, CLPTM1, ENSG00000235861, LAMP3, GMPR2, AL133346.1, SEC61A1, ZFX, C1orf53, DYNC1I2, CLDN7, WWC2-AS1, BAG6, LARP4, FEN1, SPOCK1, GDAP1, RNF2, CCER2, BLK, ANKRA2, PUS3, TRMT61B, CKAP2-DT, ENSG00000234534,
ENSG00000230438, RN7SL649P, LINC02346, PIGV, SCNN1B, STXBP5-AS1, AC098828.2, COL19A1, CDC27, ENSG00000228998, PCDH10-DT, TMEM198B, NID1, ENSG00000263627, SMIM7, ID2-AS1, GPHRA, HSPA14, CSGALNACT2, STAR, RAB6D, NAA40, LOC124905349, TDRD15, RNA5SP155,
CEBPB, CREB3L4, ELN-AS1, LINC01275, AC010547.2, RBM12, NEMP2-DT, HOXB4, AGPS-DT, ENSG00000239985, RFT1, ING2, ENSG00000229358, CENPW, KPNA6, ENSG00000274717, FBXL18, ZNF317, PEPD, ENSG00000242337, ZNF30, TCEA2, ERBB3, ENSG00000280161, HPGD,
HSPA4, AC073957.1, GGT6, LARP7, CCDC150, ENSG00000256035, CCNC, ENSG00000272692, LHX2, SSUH2, PPTC7, CCDC160, EOLA2-DT, DNAJC7, MYLK, SLC16A6, MARCHF6, AHCYL1, COMMD6, ENSG00000235108, STAU1, CETN3-AS1, RGS3, MPV17L, MTMR4,
PPIP5K2, EIF2AK2, RIMKLA, BBS4, DPYSL3, ENSG00000254481, TMEM17, NDRG3, CAMTA2, ENSG00000250377, MATK, RNF150, NDUFS2, MANEA-DT, SPAST, MORF4L1, TRIR, SLC38A11, LINC00885, SGTB, KIF20A, COA6, DKFZP434A062, ATG9A, AC067750.1,
C12orf57, ZCWPW1, DUSP5, SNORD48, LINC02193, SNORD3J, TIPARP, SHISA5, JMJD7, DUOX1, ZNF271P, TMEM161B-DT, VEGFA, DYNC2LI1, GZF1, RILPL2, LYL1, C12orf75, RIGI, BCDIN3D-AS1, CABCOCO1, TSNAX-DISC1, BMP7, MCAT, NDUFB2,
TMEM158, ATP5PF, ENSG00000261611, ENSG00000255585, EI24, NCOA5LP, CLPSL2, FRG1JP, ATP6V0D1, NBPF15, ADAM8, LNPEP, AC015726.2, RHOH, PIK3CA, MSX1, BRD7, TCF7L1, RASIP1, LRP2BP, WEE2-AS1, ENSG00000250115, CCSAP, JPT1, LOC124904701,
SSPN, MZT2A, ENSG00000280046, LINC01278, CTNNBIP1, STPG3, ENSG00000238290, DUSP4, WHR1, CAND2, HYI-AS1, KRT18, PKD1P6, STX10, IL17RE, ENSG00000181135, SEC22B, PCNX4, TSKU, ME1, LOC101929408, MIR184, DSG2, C11orf21, PVALB,
ZNF787, ZBTB5, MOK, SRSF2, ABHD17A, ZMAT1, FDXR, RMRP, PSENEN, GREM1, ZNF341, ORC2, ASB16, ENSG00000283619, MIR4276, RALGAPA1, AL138831.1, STUM, ZNF287, C17orf113, NFKBIZ, ENSG00000267858, LRFN2, TMED4, AQP5-AS1,
URAHP, MAF, SCD, PKIA, ANKRD42, SUPT20H, PKN3, PARP16, APLF, PRKAG2, CCDC117, ASB7, ENSG00000276678, HNRNPC, SERTAD3-AS1, SNORD12B, PPARGC1B, ZNF615, LLGL1, NEDD4, MED28, ENSG00000279852, PDCD4, ZHX1, CNOT4,
ADPRHL1, ENSG00000275157, GTF2A2, FHL2, REPS1, ABHD3, NDUFAF5, DHRS2, TPSP2, SPAG8, NPTN, TBC1D9, LRP1B, CNBP, TM7SF2, RAB12, CCDC187, ATG10, LINC02482, STK3, PSMD12, ACTR5, WASF3, IMMT, ARPC5,
ZBTB37, HAVCR2, LOC105373888, EPCAM, RHEBL1, ENSG00000229666, SERPINI1, EHBP1L1, PLEKHH1, SMYD2, GVQW3, SPACA5, TRAPPC5, PACSIN2, CYKILR, PITPNC1, ARID4A, CCNQ, MVB12A, ANP32B, TMEM121B, IPPK, ENSG00000260778, ART3, COIL,
TMEM95, ACP2, TMED10, AATF, ZBTB48, LINC02593, BIN1, DTWD1, ZNF548, TNS1, LRRC28, AC008667.3, RASA1, AC092118.2, SRGAP3, AC091729.2, CD2AP, AC026691.1, TEN1-CDK3, TPRG1LP1, HMSD, AURKC, PRDX1, TWF1, ENSG00000254294,
LINC02914, ACSL3, GPR19, AL359317.1, EEIG1, SOCS7, ALOX12, ENSG00000270775, AC136475.7, EXOSC5, NOP58, GPR63, AP003068.3, ZNRF1, NAGLU, MBD3, DALRD3, SND1, NFAT5, ACSS3, CUL1, ZC3H12C, H6PD, KIFC3, MIR4262,
PCSK9, HNRNPAB, CALD1, MIR4663, RAB11FIP2, PIAS3, KANSL1, DAP, AL136309.4, ERO1A, ENSG00000251348, ZNF681, HSPA12A, OR5G5P, AC135782.3, ENSG00000215440, BEST3, AP001160.2, CAPS2, LINC01585, DCUN1D4, ACTE1P, SULT4A1, ATG4B, MAGI3,
THOC5, GLTPD2, ENSG00000255581, LINC02418, EXOSC8P1, MFN2, ADGRB2, MRM1, ENSG00000280178, LCK, FERRY3, SCAF11, LOC107984918, PDGFA-DT, ENSG00000173366, GNB3, NDUFAF8, MRPL1, ENSG00000253213, ENSG00000226043, MEAF6, AL137078.1, ENSG00000253882, SLC5A2, APLP2,
IL21R, PGBD2, LARP1B, ENSG00000259579, BSN-DT, MIR6730, PIGS, LINC01140, GGH, AC009119.2, GPS1, ESS2, ZNF649-AS1, RSAD2, TMEM80, STYK1, CCDC181, SECISBP2, PI4KA, RHOA, E2F7, AFAP1L2, ZNF385B, SNRPA1-DT, UGDH,
NPTXR, CALU, METTL14-DT, CHD8, EXTL3, ENSG00000280035, ATP1A1-AS1, CYRIB, TM9SF2, ORC6, ZNF324, EGR1, SPATA20, KDM3B, OBI1, MRPS31P1, PHOSPHO2, AC013731.1, LOC124906209, AL049780.2, ENSG00000265008, AC112236.2, MOB1B, CRELD2, PPP4R3A,
DHRS1, ENSG00000230832, TARS2, ANXA6, SFRP2, ELMO3, AC012676.3, CTDP1-DT, H2AC6, RPL13P12, RTN4R, H2BC12, TMEM167B-DT, TNFRSF12A, ENSG00000272967, ENSG00000272525, ENSG00000272617, PRKCB, BAIAP2L1, KCNIP2-AS1, CSTPP1, MIR6775, ENSG00000269153, SLC25A23, PTPN4,
ENSG00000226510, ENSG00000259467, ENSG00000277502, SOAT2, LYPLA2, LYNX1, AK9, TOMM40L, ENSG00000280444, LOC101927702, TLCD3A, ELF1, AC137590.2, ENSG00000267113, PGBD1, ENSG00000232559, TAF9, MIR4716, RRP9, PCMT1, SIL1, LIPG, PAPOLA, PIGU, MAFK,
CRELD1, ENSG00000258982, PCNP, FBXO7, AQP7, U2AF2, TDP2, PUM3, PXT1, ENSG00000259929, ENSG00000229167, LRRC41, ZWILCH, ZNF792, IGLV3-19, ENSG00000227036, CDK5RAP3, ENSG00000213036, SPIN4, AD000671.3, SNORD115-27, VLDLR-AS1, LOC101927572, DIP2C-AS1, CDYL2,
XPR1, RHPN1, EEIG2, PI4KAP1, OGFOD2, ENSG00000167459, ENSG00000234535, HOXD13, PRDM9, AL031848.2, LOC105374328, ECEL1P2, PIGC, INAFM1, IKBKE, ENSG00000277013, ENSG00000254427, CTXND1, SNORA7A, AC243829.1, HMGN3-AS1, AL137798.1, ENSG00000196741, WRAP53, ZNF570,
GRIA2, PRDM10, SYTL3, TOR2A, LOC105375303, GGPS1, RAPGEF2, TMEM130, AL121987.1, IFNAR1, ZNF284, ENSG00000232504, SLC9A6, NMT2, ENSG00000229970, MAGEB1, DSTN, ANKRD52, OGFOD3, NQO2, PPP2R5B, HOXA-AS3, AL358933.1, SUV39H1, ENSG00000283233,
DEPDC4, SNORA9, CCDC91, ENSG00000226355, AC021678.2, BAG1, ENSG00000233547, SIDT2, NETO2, FST, UBA3, ANXA2R-AS1, PALLD, UHRF2, ENSG00000235316, ENSG00000251604, PDCD6IP, TMEM200B, MRFAP1, BSN, HPSE, CHCHD10, ENSG00000232445, FXYD3, SLC39A6,
CPT2, SEPTIN8, CEP250, COL22A1, RFPL2, LCE3A, CISH, ENAH, JPH4, TPM1, SYMPK, CHST13, TMEM52, FAM181B, DRD4, EFEMP2, SPINT1, ENSG00000198948, SMARCA2, NMRAL1, SLC22A4, DRC4, ENSG00000238123, GLI3, SLC30A9,
ID1, RBM14, HAUS1, ENSG00000152926, FLJ13224, ENSG00000225675, CFAP251, GART, SRP14-DT, PTRH2, LINC01148, DEMA1, LINC01572, STX16-NPEPL1, FAM89A, MIR4695, BLVRA, TENT5A, ZFP90, PLRG1, LOC105370941, AC112220.2, ZNF286A, TRIM59, ACTR3,
ENSG00000272081, UBE2FP3, DDX52, SHISAL2A, ICAM1, LCN8, MAN2A1, INSR, NECAB2, RFXANK, HIRIP3, TANK, TMPRSS6, MIIP, ENSG00000151327, AC009336.2, PDIA4, IL17C, NAPEPLD, NKAPD1, EPHX1, PDLIM5, SLC4A2, ZZZ3, RN7SKP175,
IDI2-AS1, SLC2A6, PIN1, RCC2, AL354811.1, CD37, STT3B, DNAI4, OLFML2A, TFB1M, NAGS, JRK, EXT2, RPL10, ENSG00000269054, EIF3I, ENSG00000203804, FZD5, DCAF15, ENSG00000275646, FAM186A, CYP2U1-AS1, AC012313.9, GOLGA1, HPF1,
ANXA3, GLRA1, ENSG00000272384, HNRNPA2B1, ANKS1A, ENSG00000245322, ENSG00000272994, ENSG00000260806, AL512380.2, DIAPH3, MINK1, RP9P, LOC124904965, AC004854.2, KATNBL1, ATPAF1, TNFRSF8, MLH1, PPM1K-DT, SCAMP4, SH3GL1, PLCXD2, FANCI, CDKAL1, LRCH1,
GTF2IP12, OTULIN, CXorf38, PFKM, AC097532.2, ENSG00000263307, ALAD, SEPTIN7P6, ZNF529, SLCO2B1, SPC24, SLC23A2, ARHGAP6, AC003982.1, DDX46, LGALS1, ENSG00000262099, TTC6, IFI35, ARHGAP32, ENSG00000261067, NOXA1, MIR6763, DNAJC22, CFL1,
TMEM220, MRPL30, MEF2D, MUC1, ENSG00000218676, KRTAP5-5, DOC2A, SLC1A3, AC233280.1, LRRC49, ACVR1, POLR1F, MLEC, MSTO1, SCOC, ENSG00000244036, PRR7, EREG, ARMC2, SNORD46, ATP8A1, ENSG00000215878, TGIF2-RAB5IF, ARHGAP23, CRB2,
UNC119B, RAPGEF4, RPL35A, HAUS5-DT, SLC30A6, EHBP1, ST20-MTHFS, PARD6G-AS1, REDIC1, GABARAP, AC108488.1, RNF122, RAB35-AS1, ENSG00000267191, JAK2, STK11IP, RPL37, GRIFIN, TRIB3, SETMAR, NLK, WDFY2, UQCR11, ELP2, EPM2A,
KRTAP5-AS1, NKX2-1, MX2, MOCOS, ABTB3, STPG3-AS1, CASP6, ENSG00000265460, CFAP52, CCDC14, ARHGEF17, LRRC9, USP44, AC012456.2, ZNF662, COG5, WDR1, XRCC4, CD300A, NPC1, CCR7, TFCP2L1, RELT, POU3F2, PABPN1L,
TLCD4, AL158152.2, PCGF3, FGFR3, JAK1, ELF2, BHMT2, MIS12, RNF8, AC021242.3, PYROXD2, MAMDC4, LOC105374796, GSKIP, CASR, SLC31A2, TINAGL1, ENSG00000228323, JPH2, CUX2, CCNJ, MICU3, DENND1B, ATP6V1E1, COPS8,
LCN12, ENSG00000235361, RN7SL832P, BHLHE40, ENSG00000280893, LMNTD2-AS1, MGRN1, MIR153-1, METTL8, AC008115.1, RCN3, SYT3, QTMAN, PAX6, LINC01231, LIG4, ABHD12, GOLGA2, NINL, CHRNA2, CCDC22, ZNF497, TMEM221, MLF2, FBN2,
SLC25A46, SLC2A4, CEP44, ENSG00000281548, PLCB2, TSPAN10, ANKRD9, TMEM243, GADD45B, H4C13, PDGFC, EFCAB14, KHDRBS2, ATL1, GPLD1, P3H3, CCT6P3, RPE, HTD2, PPM1J, KLF14, PCBP1-AS1, CACFD1, HBQ1, ENSG00000235944,
ATRNL1, SNORD42B, ZIM2, ZNF597, AC132872.3, ZNF155, NHLRC1, AC008825.1, TRMT13, RPL23AP28, AL449423.1, GNB4, CYSTM1, UNC80, CAPN1, PFDN5, AC002456.1, ENSG00000241946, MCF2L2, AC008543.5, ORAI3, BRI3BP, LOC105377134, ZBED8L, USP16,
TRADD, SUPT16H, FIS1, INTS13, CCNB1IP1, ALDH1A2, PACSIN3, LINC02356, TMEM26-AS1, LINC01849, ERCC3, UCKL1, TTLL7, EPS15L1, AC005277.1, FCHSD2, AC010320.1, ESD, EDARADD, C1orf56, ATP13A3, EMILIN3, MADCAM1, TMEM225B, ENSG00000148362,
LINC01962, CCDC9, ENSG00000267676, FAM174A-DT, TNPO2, PTAR1, AC022784.3, ENSG00000267751, CLTC, SLC66A1, SSPOP, SPPL2A, TMEM131, CPSF1, VIRMA, SPTLC2, PLA2G6, RALGAPA1P1, ATRAID, MGAT1, ENSG00000213332, GLIPR2, TIGD4, KATNAL1, PCLAF,
CHST6, B3GNT2, ENSG00000214999, LYPLA1, ENSG00000228015, AC008906.2, SEMA7A, NUDT8, ACER3, PDHA1, SULF2, UBXN4, MIR1250, FAM237B, PFKP, FER, MAPK1, EDA2R, RAB19, NUP50-DT, AC104662.2, ENSG00000264813, EPHA1, ENSG00000213232, RBM27-POU4F3,
RPL21P5, SUGP2, ENSG00000176700, ZC3H13, KCNJ2-AS1, BCL2L13, CALB1, GAS2L1, R3HDM4, GXYLT1, MOGS, ZNF703, ENSG00000283229, ENSG00000262294, ETV2, AC134508.1, BRMS1, NUFIP1, HMGN5, CIDECP1, ZNF841, PGAP4, SCTR-AS1, ELL, SAP18,
AC022098.4, DDX6, AVP, NR2F6, PHLDA3, ENSG00000273249, UBE2A, DFFA, HSPA2-AS1, LRRC7, RAB26, ENSG00000237021, YJU2B, ENSG00000266923, B4GALT5, ERCC5, NME6, CRTC3-AS1, CRTAP, UBE2I, SLC5A6, OBSL1, DTNB, ENSG00000267658, C2CD2,
SHROOM1, AC133552.5, SMG5, DPY19L1, ATP5IF1, DISP2, DMC1, ITPRID2, SMG9, DUX4L34, YKT6, AC084809.1, ENSG00000256646, CENPE, NSUN6, SERINC4, FREY1, ALX4, MED4, UBAP2, MAP3K13, CDH13-AS2, CDC45, OCIAD1, BRD3,
H3C8, MIR338, ZNF43, GPRIN2, STK4-DT, CYTH1, NR2F2-AS1, PLOD3, PRDM10-DT, NRDE2, JMJD6, ENSG00000276538, DNAJB13, AL592166.1, OCRL, SPON2, DPH7, HES4, DHX34, PAQR9, GMPR, DPH6-DT, DLL1, HOOK3, ZBBX,
MET, CHST15, ZNF710-AS1, ADCYAP1, TFB2M, ENSG00000278013, POMC, NDUFB10, KIFBP, MIR4515, VAC14, G0S2, AXDND1, UBQLN4, GPD1L, POLD3, GNAS-AS1, SNORA50C, ARVCF, ENSG00000273184, ENSG00000234627, MIR5008, GUF1, TFAP2E-AS1, LRRC47,
CATSPERD, FBXO28, RIOK2, AC011461.1, CYP2R1, EDC4, KRT8, TBC1D16, ANKAR, SGSM2, FLAD1, NOC2LP1, CLINT1, CNTNAP5, KICS2, SPRYD7, MISP3, SOX9, APEX2, GSTP1, HYAL1, CCDC32, MRPL9, PFN4, AC004528.2,
ENSG00000283549, ENSG00000256902, ENSG00000261832, ZNF57, AC006450.2, ADCK1, RNASEH2C, GTF2B, MSL3, AC008763.1, WSCD2, RGS12, LDLRAD1, ENSG00000230695, MTMR9LP, GALNT2, TBP, MED28-DT, ZBTB7C, MAN1B1-DT, PRAG1, ENSG00000257718, RNFT1, RARA-AS1, TCF12,
NOL10, ENSG00000230299, ENSG00000273155, CRY2, ZNF582-DT, FPGS, ZNF8-ERVK3-1, AC104187.1, B4GALT4, TSLIG2, ARHGEF11, AL110504.1, TBCD, SENP8, EGFL8, DOP1B, TMEM59, PWWP3A, SLX9, HMMR, FGFR4, TMEM107, GRAMD2B, ZNF44, DHX35,
ENSG00000279901, SGSM3, LINC01115, DAXX, THAP9-AS1, KDSR, WNT5B, GPRIN3, FOXP4, SOD2, ATF6B, NOM1, BABAM2, SEPTIN4-AS1, ROBO4, PHACTR2, ALG9, ENSG00000260081, HOXB9, FRMD3, NAB2, PPEF1, SYT10, ANAPC11, AC009720.1,
AVL9, ENSG00000227141, CCDC30, COLGALT2, KIT, ALG10B, SERGEF, METTL16, DRG2, LINC01159, TTC28, CYP27C1, TBXAS1, DCXR, LOC124903629, ZNF511-PRAP1, ENSG00000267048, C3orf18, AMBRA1, IRF2BPL, ADORA1, TUBB6, PROX1, H2BC1, ENSG00000229020
